negative regulation of cargo loading into COPII-coated vesicle
Sus scrofa, Gene Ontology annotations

Any process that stops, prevents or reduces the frequency, rate or extent of cargo loading into a COPII-coated vesicle.

Identifier: GO:1901303
Synonyms: down regulation of cargo loading into COPII vesicle; down regulation of cargo loading into COPII-coated vesicle; down regulation of cargo selection into COPII-coated vesicle; down-regulation of cargo loading into COPII vesicle; down-regulation of cargo loading into COPII-coated vesicle; down-regulation of cargo selection into COPII-coated vesicle
Parent terms: is a negative regulation of intracellular transport; is a regulation of cargo loading into COPII-coated vesicle
Regulates: negatively regulates COPII-coated vesicle cargo loading
Aspect: biological process
Evidence codes: IEA electronic annotation

Genes annotated directly (1):
- INSIG1 (insulin induced gene 1): involved in, IEA
